secondary piRNA processing
Drosophila melanogaster, Gene Ontology annotations

A process leading to the generation of a functional secondary piRNA, involving a self-perpetuating piRNA loop, often called the ping-pong cycle, in which piRNAs are amplified by pairing with complementary transcripts (for example the transposable element mRNA target). In Drosophila, the processing involves the piwi proteins aubergine and Argonaute 3 and in mice, the piwi proteins Piwil2 and Piwil4.

Identifier: GO:0140965
Synonyms: ping-pong derived piRNA; secondary piRNA biogenesis; secondary PIWI-associated RNA processing
Parent terms: is a piRNA processing
Aspect: biological process
Evidence codes: IBA biological aspect of ancestor; IDA direct assay; IEA electronic annotation; IGI genetic interaction; IMP mutant phenotype; IPI physical interaction; TAS traceable author statement

Genes annotated directly (19):
- krimp (krimper): involved in, IMP PMID:22902557; IPI with aub, AGO3 PMID:34210982
- tud (tudor): involved in, IPI with aub, AGO3 PMID:19959991
- tej (tejas): involved in, IMP PMID:20362446; IGI with tapas PMID:25287931
- Hen1 (Hen1 methyltransferase): involved in, TAS PMID:25335561
- fs(1)Yb (female sterile (1) Yb): involved in, IBA
- aub (aubergine): involved in, IDA PMID:20980675; IMP PMID:25908854; IMP PMID:33376130; IMP PMID:34210982; 1 more
- Kots (Kotsubu): involved in, IMP (has input FB:FBgn0003582) PMID:35425810
- Fmr1 (Fragile X messenger ribonucleoprotein 1): involved in, IPI with aub PMID:25908854
- qin (qin): involved in, IMP PMID:22099305; IMP PMID:24652836
- shu (shutdown): involved in, IMP PMID:22753781; IMP PMID:22902557
- armi (armitage): involved in, IMP PMID:30527661; IMP PMID:31076285
- Nbr (Nibbler): involved in, IMP PMID:26718004; IMP PMID:27851737
- SoYb (Sister of Yb): involved in, IBA
- BoYb (Brother of Yb): involved in, IBA
- Hel25E (Helicase at 25E): involved in, IMP (occurs in P granule) PMID:23141543
- AGO3 (Argonaute 3): involved in, IDA PMID:17322028; IDA PMID:20980675; IMP (part of transposable element silencing by piRNA-mediated mRNA destabilization) PMID:25049272; IGI with aub PMID:33376130; 2 more
- spn-E (spindle E): involved in, IMP PMID:22902557
- vas (vasa): involved in, IMP PMID:22902557
- tapas (tapas): involved in, IGI with tej PMID:25287931; IMP PMID:25287931
